Organism: Xenopus laevis
Source: Alliance of Genome Resources disease annotations
Evidence codes: IEA electronic annotation

Associated genes (2):
- hesx1.S (HESX homeobox 1 S homeolog): implicated via orthology, IEA based on HESX1 (Hsa)
- hesx1.L (HESX homeobox 1 L homeolog): implicated via orthology, IEA based on HESX1 (Hsa)

Further genes annotated to more specific terms (4):
nfix.S, pax6.S, nfix.L, pax6.L

Disease: septooptic dysplasia
A syndrome characterized by the classical triad of optic nerve hypoplasia, pituitary gland hypoplasia and midline brain defects that has material basis in heterozygous, homozygous, or compound heterozygous mutation in the homeobox gene HESX1 on chromosome 3p14.
Identifier: DOID:0060857
Synonyms: De Morsier syndrome; septo-optic dysplasia; septooptic dysplasias; septo-optic dysplasia sequence; septo optic dysplasia with growth hormone deficiency; SOD
Parent terms: is a autosomal genetic disease; is a syndrome; is a Nervous System Malformations
Child terms with annotated genes: Marshall-Smith syndrome (2); bilateral optic nerve hypoplasia (2)
